Organism: Homo sapiens
Source: CellMarker 2.0
Tissue: Brain
Condition: Glioblastoma

Marker genes (5):
- CD34 (CD34 molecule): experiment (PMID 31693905, 34188250, 34228647)
- CLDN5 (claudin 5): experiment (PMID 34228647)
- CLEC14A (C-type lectin domain containing 14A): experiment (PMID 31693905)
- PECAM1 (platelet and endothelial cell adhesion molecule 1): reported as CD31; experiment (PMID 33780024, 34188250, 35217608)
- VWF (von Willebrand factor): experiment (PMID 31693905, 34228647, 35303420)

Cell type: Endothelial cell, Brain, Glioblastoma
Cell Ontology: CL:0000115
Papers: A Systems-Based Map of Human Brain Cell-Type Enriched Genes and Malignancy-Associated Endothelial Changes. Cell reports 2019 (PMID 31693905) | TGF-β activates pericytes via induction of the epithelial-to-mesenchymal transition protein SLUG in glioblastoma. Neuropathology and applied neurobiology 2021 (PMID 33780024) | Dual role of WNT5A in promoting endothelial differentiation of glioma stem cells and angiogenesis of glioma derived endothelial cells. Oncogene 2021 (PMID 34188250) | Key molecular alterations in endothelial cells in human glioblastoma uncovered through single-cell RNA sequencing. JCI insight 2021 (PMID 34228647) | Landscape of surfaceome and endocytome in human glioma is divergent and depends on cellular spatial organization. Proceedings of the National Academy of Sciences of the United States of America 2022 (PMID 35217608) | Single-cell landscapes of primary glioblastomas and matched explants and cell lines show variable retention of inter- and intratumor heterogeneity. Cancer cell 2022 (PMID 35303420)
